Organism: Candida albicans SC5314
Source: Gene Ontology annotations
Aspect: biological process
Evidence codes: IEA electronic annotation

Genes annotated directly (1):
- WAL1 (actin-binding protein): acts upstream of or within, IEA

GO term: actin filament branching
The formation of daughter actin filament branches at an angle on the sides of preexisting mother filaments.
Identifier: GO:0090135
Parent terms: is a actin filament organization
